# protein binding involved in cell adhesion

Organism: Homo sapiens
Source: Harmonizome dataset GO Molecular Function Annotations 2015
Set type: molecular function

Any protein binding that is involved in cell adhesion. (Gene Ontology, GO_0098631)

Genes (16):
CTNNA3 DSC2 DSG2 DSP GLDN IGSF9 ITGA1 ITGA10 ITGA11 ITGA2 ITGB1 JUP MADCAM1 NFASC NRCAM PKP2

Link: http://amigo.geneontology.org/amigo/term/GO:0098631
